# 17150101-TableS1e

Organism: Homo sapiens
Source: Enrichr library GeneSigDB
Set type: gene signatures transcribed from tables of published papers
Resource: https://pubmed.ncbi.nlm.nih.gov/22110038/

Genes (53):
ACTA2, ALDH1A3, AREG, BAX, BCL2L1, BTG3, CCDC80, CCN1, CDKN1A, DDX10, DUSP5, EGR1, EREG, FEZ1, FGF2, FN1, GASK1B, GATA3, GCLC, GDF15, HMGA1, IL13RA2, IL1A, INPP5D, INTS11,
INTS13, LARP6, LIMA1, LTBP1, MRPL33, MT1E, MYO6, PFDN2, PLK2, PLK3, PTX3, RGCC, RPL22L1, RPL35A, RPS19, RPS23, RPS27L, SAT1, SEC24D, SH3BGRL3, SRGN, SRP19, TM7SF3, TRIB3, UGCG,
UPP1, WIPI1, XBP1

Study: PMID:17150101
